Organism: Homo sapiens
Source: Rat Genome Database disease ontology annotations
Evidence codes: IAGP association of genotype and phenotype; IEP expression pattern

Genes annotated directly (1):
- ITM2B (integral membrane protein 2B): IAGP from ClinVar; IAGP from OMIM; IEP PMID:11159188

Disease: ITM2B-related cerebral amyloid angiopathy 1
A cerebral amyloid angiopathy characterized by onset in the 4th to 6th decade of life, progressive mental deterioration, spasticity, muscular rigidity but no tremors, spontaneous movements or sensory changes that has material basis in heterozygous mutation in the ITM2B gene on chromosome 13q14.
Identifier: DOID:0070029
Synonyms: ABRI AMYLOIDOSIS; cerebral amyloid angiopathy, British type; familial British dementia; FBD; presenile dementia with spastic ataxia
Parent terms: is a autosomal dominant disease; is a CST3-related cerebral amyloid angiopathy; is a cerebral amyloid angiopathy
